myosin II binding
Macaca mulatta, Gene Ontology annotations

Binding to a class II myosin, any member of the class of 'conventional' double-headed myosins that includes muscle myosin.

Identifier: GO:0045159
Parent terms: is a myosin binding
Child terms with annotated genes: myosin II heavy chain binding (1)
Aspect: molecular function
Evidence codes: IBA biological aspect of ancestor; IEA electronic annotation

Genes annotated directly (3):
- GCSAM (germinal center associated signaling and motility): enables, IEA
- GSN (gelsolin): enables, IEA
- SHROOM4 (shroom family member 4): enables, IEA

Genes annotated directly: enables, IBA (4):
LLGL1, LLGL2, STXBP5, STXBP5L

Further genes annotated to more specific terms (1):
LIMCH1
